# negative regulation of translation

Organism: Homo sapiens
Source: Harmonizome dataset GO Biological Process Annotations 2015
Set type: biological process

Any process that stops, prevents, or reduces the frequency, rate or extent of the chemical reactions and pathways resulting in the formation of proteins by the translation of mRNA. (Gene Ontology, GO_0017148)

Genes (75):
- PURA (purine rich element binding protein A)
- CAPRIN2 (caprin family member 2)
- ZFP36 (ZFP36 zinc finger CCCH-type)
- ANG (angiogenin)
- EIF4EBP3 (eukaryotic translation initiation factor 4E binding protein 3)
- TRIM71 (tripartite motif containing 71)
- CELF4 (CUGBP Elav-like family member 4)
- IGF2BP2 (insulin like growth factor 2 mRNA binding protein 2)
- TNRC6A (trinucleotide repeat containing adaptor 6A)
- ILF3 (interleukin enhancer binding factor 3)
- BANK1 (B cell scaffold protein with ankyrin repeats 1)
- SAMD4A (sterile alpha motif domain containing 4A)
- NANOS1 (nanos C2HC-type zinc finger 1)
- DAPK1 (death associated protein kinase 1)
- AGO3 (argonaute RISC catalytic component 3)
- NANOS2 (nanos C2HC-type zinc finger 2)
- EIF4A3 (eukaryotic translation initiation factor 4A3)
- EIF4E2 (eukaryotic translation initiation factor 4E family member 2)
- SRP9 (signal recognition particle 9)
- EIF2AK3 (eukaryotic translation initiation factor 2 alpha kinase 3)
- NANOS3 (nanos C2HC-type zinc finger 3)
- EIF2AK2 (eukaryotic translation initiation factor 2 alpha kinase 2)
- TIA1 (TIA1 cytotoxic granule associated RNA binding protein)
- FXR1 (FMR1 autosomal homolog 1)
- YBX2 (Y-box binding protein 2)
- GIGYF2 (GRB10 interacting GYF protein 2)
- EIF2B4 (eukaryotic translation initiation factor 2B subunit delta)
- EIF2AK1 (eukaryotic translation initiation factor 2 alpha kinase 1)
- CELF1 (CUGBP Elav-like family member 1)
- EIF2B5 (eukaryotic translation initiation factor 2B subunit epsilon)
- CAPRIN1 (cell cycle associated protein 1)
- CPEB2 (cytoplasmic polyadenylation element binding protein 2)
- ZNF540 (zinc finger protein 540)
- CIRBP (cold inducible RNA binding protein)
- IGF2BP3 (insulin like growth factor 2 mRNA binding protein 3)
- CPEB3 (cytoplasmic polyadenylation element binding protein 3)
- EIF4EBP2 (eukaryotic translation initiation factor 4E binding protein 2)
- PAIP2 (poly(A) binding protein interacting protein 2)
- RBM4 (RNA binding motif protein 4)
- CNOT1 (CCR4-NOT transcription complex subunit 1)
- EIF2B1 (eukaryotic translation initiation factor 2B subunit alpha)
- RACK1 (receptor for activated C kinase 1)
- CALR (calreticulin)
- EIF3E (eukaryotic translation initiation factor 3 subunit E)
- EPRS1 (glutamyl-prolyl-tRNA synthetase 1)
- DAPK3 (death associated protein kinase 3)
- EIF2B3 (eukaryotic translation initiation factor 2B subunit gamma)
- IGF2BP1 (insulin like growth factor 2 mRNA binding protein 1)
- FXR2 (FMR1 autosomal homolog 2)
- PRG3 (proteoglycan 3, pro eosinophil major basic protein 2)
- PATL2 (PAT1 homolog 2)
- TPR (translocated promoter region, nuclear basket protein)
- RNF139 (ring finger protein 139)
- TNRC6C (trinucleotide repeat containing adaptor 6C)
- ENC1 (ectodermal-neural cortex 1)
- GAPDH (glyceraldehyde-3-phosphate dehydrogenase)
- RARA (retinoic acid receptor alpha)
- FMR1 (fragile X messenger ribonucleoprotein 1)
- MALSU1 (mitochondrial assembly of ribosomal large subunit 1)
- EIF2AK4 (eukaryotic translation initiation factor 2 alpha kinase 4)
- GRB7 (growth factor receptor bound protein 7)
- CPEB1 (cytoplasmic polyadenylation element binding protein 1)
- BTG2 (BTG anti-proliferation factor 2)
- AGO4 (argonaute RISC component 4)
- DDX3X (DEAD-box helicase 3 X-linked)
- IGFBP5 (insulin like growth factor binding protein 5)
- SYNCRIP (synaptotagmin binding cytoplasmic RNA interacting protein)
- TOB1 (transducer of ERBB2, 1)
- IREB2 (iron responsive element binding protein 2)
- PAIP2B (poly(A) binding protein interacting protein 2B)
- RPL13A (ribosomal protein L13a)
- EIF4EBP1 (eukaryotic translation initiation factor 4E binding protein 1)
- AGO2 (argonaute RISC catalytic component 2)
- TSC1 (TSC complex subunit 1)
- AGO1 (argonaute RISC component 1)

Link: http://amigo.geneontology.org/amigo/term/GO:0017148
